protein binding (part 26 of 61)
Homo sapiens, Gene Ontology annotations

Binding to a protein.

Identifier: GO:0005515
Synonyms: protein amino acid binding
Parent terms: is a binding
Child terms with annotated genes: SNARE binding (98); opsonin binding (21); complement binding (25); farnesylated protein binding (1); G-protein alpha-subunit binding (31); fibronectin binding (29); p53 binding (71); opsin binding (5); dystroglycan binding (12); signaling receptor binding (1356); calmodulin binding (123); lamin binding (17); profilin binding (12); beta-catenin binding (105); cytoskeletal protein binding (962); transcription factor binding (592); Wnt-protein binding (31); growth factor binding (128); enzyme binding (2112); protein domain specific binding (603); cytokine binding (142); clathrin binding (47); cyclin binding (32); hemoglobin binding (9); GTP-dependent protein binding (24); beta-2-microglobulin binding (11); kininogen binding (2); heat shock protein binding (133); translation initiation factor binding (33); G-protein beta-subunit binding (24); G-protein gamma-subunit binding (2); haptoglobin binding (2); ubiquitin-like protein binding (112); copper-dependent protein binding (2); GTPase activating protein binding (12); apolipoprotein binding (18); very-low-density lipoprotein particle binding (5); inhibin binding (4); nodal binding (6); co-receptor binding (13); histone binding (172); identical protein binding (2226); X11-like protein binding (1); ATP-dependent protein binding (7); SMC family protein binding (1); laminin binding (25); proteoglycan binding (40); angiostatin binding (4); phosphatidylinositol 3-kinase binding (27); insulin binding (5); insulin receptor substrate binding (13); transmembrane transporter binding (148); S100 protein binding (14); alpha-catenin binding (11); gamma-catenin binding (12); dynein light chain binding (9); dynein heavy chain binding (14); dynein intermediate chain binding (37); TRAIL binding (5); SMAD binding (79)
Aspect: molecular function
Further genes annotated only to more specific terms: 1014
Evidence codes: IDA direct assay; IMP mutant phenotype; IPI physical interaction; ISS sequence or structural similarity; TAS traceable author statement

Genes annotated directly, continued:
- RIMS2: enables, IPI with NCK1 PMID:17474147; IPI with UniProtKB:K9N5R3 PMID:33864728; IPI with UniProtKB:K9N5R3 PMID:36115835
- NRL: enables, IPI with UniProtKB:Q9XSK0 PMID:10887186; IPI with UniProtKB:Q9XSK0 PMID:15028672; IPI with OPTN (occurs in nucleus) PMID:23956131
- ANTXR2: enables, IPI with UniProtKB:P13423 PMID:15044490; IPI with UniProtKB:P13423 PMID:15243628; IPI with UniProtKB:P13423 PMID:15326297
- SERP2: enables, IPI with KASH5 PMID:25416956; IPI with FRMD3 PMID:32296183; IPI with BSCL2 PMID:32296183; IPI with GET1 PMID:32296183; 45 more
- DEFB115: enables, IPI with UBQLN2 PMID:32296183; IPI with UBQLN1 PMID:32296183
- PRIMPOL: enables, IPI with RPA1 PMID:24126761; IPI with RPA1 PMID:28534480; IPI with PSMA1 PMID:32296183; IPI with CDKN2D PMID:32296183; 2 more
- EEF2 (eukaryotic translation elongation factor 2): enables, IPI with UPF1 PMID:19417104; IPI with RBPMS2 PMID:25064856; IPI with EEF2KMT PMID:25231979; IPI with HSD17B10 (occurs in mitochondrion) PMID:29128334; 2 more
- TOX4: enables, IPI with ATXN1 PMID:16713569; IPI with UniProtKB:Q80W00 PMID:20516061; IPI with TBX6 PMID:24722188; IPI with TBX6 PMID:25416956; 13 more
- PPIL1: enables, IPI with SNW1 PMID:16595688; IPI with SNW1 PMID:20368803; IPI with WDR83 PMID:22365833; IPI with TCF4 PMID:25416956; 18 more
- PEX11B: enables, IPI with PEX19 PMID:10704444; IPI with PEX19 PMID:12096124; IPI with PEX19 PMID:14709540; IPI with FIS1 PMID:17408615; 9 more
- CHRM1 (cholinergic receptor muscarinic 1): enables, IPI with TMEM147 PMID:21056967
- LY75: enables, IPI with FATE1 PMID:25416956
- NUFIP2: enables, IPI with FMR1 PMID:12837692; IPI with FMR1 PMID:16407062; IPI with PLSCR1 PMID:21653829; IPI with GRN PMID:21653829; 88 more
- NDUFS7: enables, IPI with NDUFS1 PMID:15186778; IPI with NDUFAF5 PMID:27226634; IPI with JPH3 PMID:32814053
- FBXO48 (F-box protein 48): enables, IPI with SKP1 PMID:32296183
- GPR151 (G protein-coupled receptor 151): enables, IPI with UniProtKB:A5PKU2 PMID:32296183; IPI with CDIPT PMID:32296183; IPI with PGRMC2 PMID:32296183; IPI with LAT PMID:32296183; 35 more
- TRAPPC10: enables, IPI with RAB3IP (occurs in centrosome) PMID:21273506; IPI with TRAPPC3, TRAPPC2, TRAPPC11, TRAPPC12 PMID:21525244; IPI with TRAPPC2, TRAPPC11, TRAPPC12, TRAPPC9 PMID:21525244; IPI with TRAPPC3L PMID:21525244; 4 more
- BACC1: enables, IPI with DPY30 PMID:23995757; IPI with DPY30 PMID:25456412; IPI with MAGEA3 PMID:32296183; IPI with KIF1B PMID:32814053; 5 more
- SIAH1: enables, IPI with APC PMID:11389840; IPI with POU2AF1 PMID:11483518; IPI with UniProtKB:Q64693 PMID:11483518; IPI with CACYBP PMID:16085652; 119 more
- ELOF1: enables, IPI with C5orf22 PMID:16189514; IPI with C5orf22 PMID:32296183
- ZNF575 (zinc finger protein 575): enables, IPI with CYSRT1 PMID:32296183; IPI with KHDRBS3 PMID:32296183; IPI with MYF5 PMID:32296183; IPI with HAP1 PMID:32296183; 21 more
- RAB9B: enables, IPI with RHOBTB3 PMID:19490898; IPI with HPS4 PMID:20048159
- DUSP3: enables, IPI with MEOX1 PMID:32296183
- MPP3: enables, IPI with DLG1, PALS1 PMID:16519681; IPI with DLG1, CADM1 PMID:24503895; IPI with LIN7C PMID:28514442; IPI with DLG1, CADM1 PMID:29099056; 8 more
- TSPO2: enables, IPI with CLDN4 PMID:32296183; IPI with GPR42 PMID:32296183; IPI with FFAR2 PMID:32296183; IPI with GJB5 PMID:32296183; 51 more
- MTSS2: enables, IPI with ALAS1 PMID:32296183; IPI with SCAF1 PMID:32296183
- PRPSAP1: enables, IPI with PRPS1 PMID:16189514; IPI with PRPS2 PMID:25416956; IPI with PRPS1 PMID:25416956; IPI with PRPS1 PMID:25910212; 14 more
- FIRRE: enables, IPI with HNRNPU PMID:24463464
- CYRIB: enables, IPI with NIF3L1 PMID:25416956; IPI with CYRIA PMID:28514442; IPI with HIP1 PMID:32296183; IPI with KLF11 PMID:32814053; 3 more
- RNGTT: enables, IPI with NCK1 PMID:25137142; IPI with APPBP2 PMID:32296183; IPI with KPNA2 PMID:33961781; IPI with KPNA2 PMID:40205054
- DTX3L: enables, IPI with PARP9 PMID:16809771; IPI with PARP9 PMID:23230272; IPI with HGS PMID:24790097; IPI with HGS, STAM, ITCH PMID:24790097; 8 more
- DRC3 (dynein regulatory complex subunit 3): enables, IPI with ZNF250 PMID:32296183; IPI with DRC1 PMID:34169321
- WBP1L: enables, IPI with SGTA PMID:25416956; IPI with EPN2 PMID:32296183; IPI with ABHD16A PMID:32296183; IPI with PRPF40A PMID:32814053; 18 more
- CLN8 (CLN8 transmembrane ER and ERGIC protein): enables, IPI with CLN3 PMID:17237713
- SHOX: enables, IPI with SOX5 PMID:21262861; IPI with SOX6 PMID:21262861; IPI with NKX2-5 PMID:32296183; IPI with IGBP1 PMID:32296183; 2 more
- APLP2: enables, IPI with APP PMID:16193067; IPI with APLP1 PMID:16193067; IPI with DEDD PMID:20195357; IPI with JUN PMID:20195357; 37 more
- ABRA: enables, IPI with PPP1R18 PMID:32296183
- MRPL40: enables, IPI with TRIM27 PMID:25416956; IPI with TFCP2 PMID:25416956; IPI with KRT31 PMID:25416956; IPI with NOTCH2NLA PMID:25416956; 3 more
- FBXL7: enables, IPI with BIRC5 PMID:25778398; IPI with BIRC5 PMID:28218735; IPI with FCHO1 PMID:32296183; IPI with TBC1D5 PMID:32296183
- SPN: enables, IPI with SGTA PMID:32296183; IPI with PLP2 PMID:32296183; IPI with ARL13B PMID:32296183; IPI with UniProtKB:Q59EV6 PMID:32296183; 3 more
- TTLL13: enables, IPI with CFAP100 PMID:40593606
- CT45A3: enables, IPI with SDCBP2 PMID:21516116; IPI with SDCBP PMID:25416956; IPI with SDCBP2 PMID:25416956; IPI with SDCBP2 PMID:31515488; 3 more
- MED21: enables, IPI with MED9 (occurs in nucleus; occurs in mediator complex) PMID:14638676; IPI with MED9 (occurs in nucleus; occurs in mediator complex) PMID:15175163; IPI with SKP1 PMID:22479149; IPI with MED7 PMID:24882805; 37 more
- ATP2B1: enables, IPI with PDZD11 PMID:12763866; IPI with YWHAE PMID:18029012; IPI with SLC35G1 PMID:22084111; IPI with SCRIB PMID:30126976; 23 more
- BTG3: enables, IPI with E2F1 PMID:17690688
- GBA1: enables, IPI with TCP1 PMID:21098288; IPI with SCARB2 PMID:24162852; IPI with GRN PMID:27789271
- ERF: enables, IPI with TLE5 PMID:32296183; IPI with UniProtKB:Q6FHY5 PMID:32296183; IPI with MCRS1 PMID:32296183; IPI with ZRANB1 PMID:32296183
- USP33: enables, IPI with VHL PMID:11739384; IPI with SELENBP1 (occurs in cytoplasm) PMID:19118533; IPI with ARRB2 PMID:19363159; IPI with ARRB1 PMID:19363159; 5 more
- MT-ND3: enables, IPI with APP PMID:16384638; IPI with TMEM186 PMID:32320651; IPI with TMEM242 PMID:33753518
- MAST1 (microtubule associated serine/threonine kinase 1): enables, IPI with EGFR PMID:20029029; IPI with HSPA5 (occurs in nucleus) PMID:30021884; IPI with EGFR PMID:31980649; IPI with ACOT8 PMID:32707033; 20 more
- SLC6A13: enables, IPI with KIF1B PMID:32814053; IPI with HSPB1 PMID:32814053; IPI with FGFR3 PMID:32814053; IPI with PSEN2 PMID:32814053; 3 more
- ATRAID: enables, IPI with SNX9 PMID:18388313; IPI with NELL1 PMID:21723284; IPI with SLC37A3 PMID:29745899; IPI with MPP1 PMID:32296183
- WASHC4 (WASH complex subunit 4): enables, IPI with UniProtKB:P0DTD1-PRO_0000449620 PMID:32353859; IPI with UniProtKB:P0DTD1-PRO_0000449620 PMID:33060197; IPI with UniProtKB:P0DTD1-PRO_0000449620 PMID:36217030
- GPR21: enables, IPI with RAMP1 (occurs in plasma membrane) PMID:39083597; IPI with RAMP2 (occurs in plasma membrane) PMID:39083597; IPI with RAMP3 (occurs in plasma membrane) PMID:39083597
- BEST1: enables, IPI with MS4A13 PMID:32296183
- INTS7 (integrator complex subunit 7): enables, IPI with POLR2A PMID:16239144; IPI with NABP2 PMID:21659603; IPI with CA8 PMID:25910212
- FEZF1: enables, IPI with CYSRT1 PMID:32296183; IPI with KRTAP10-8 PMID:32296183; IPI with KRTAP1-1 PMID:32296183; IPI with FHL5 PMID:32296183; 2 more
- GARIN1A (golgi associated RAB2 interactor 1A): enables, IPI with RAB2A PMID:28514442; IPI with RAB2B PMID:28514442; IPI with RAB2A PMID:32296183; IPI with RAB2B PMID:32296183
- MBD3L3: enables, IPI with TRIML2 PMID:32296183
- IL36A: enables, IPI with CHTF8 PMID:28514442; IPI with CHTF8 PMID:33961781; IPI with CHTF8 PMID:40205054
- ZMYM6: enables, IPI with ZBTB24 PMID:32296183; IPI with POU2F1 PMID:32296183; IPI with ZNF76 PMID:32296183; IPI with CTCF PMID:32296183; 13 more
- ADGRB1: enables, IPI with ELMO1 PMID:17960134; IPI with BAIAP3 PMID:9790924
- KRT10: enables, IPI with UniProtKB:A0A0H2URK1 PMID:19627498; IPI with KRT1 PMID:24940650; IPI with PLEC PMID:24940650; IPI with KRT1 PMID:27595935
- VCL: enables, IPI with TLN2 PMID:10320934; IPI with ARPC2 PMID:12473693; IPI with TLN1 PMID:15070891; IPI with RTCB PMID:15163412; 29 more
- GNA13: enables, IPI with ARHGEF11 PMID:10026210; IPI with ARHGEF1 PMID:12681510; IPI with RGS22 (occurs in testis) PMID:18703424; IPI with ARHGEF1 PMID:20300064; 3 more
- PHYHIP: enables, IPI with PAQR5 PMID:28514442; IPI with PAQR5 PMID:33961781
- NDE1: enables, IPI with MCRS1 PMID:16547491; IPI with ZNF365 (occurs in centrosome) PMID:16682949; IPI with CENPF PMID:17600710; IPI with NDEL1 PMID:22843697; 27 more
- MBOAT7: enables, IPI with STING1 PMID:21903422; IPI with UniProtKB:Q8VCW4 PMID:21903422; IPI with SPTSSA PMID:23510452
- STK38: enables, IPI with UniProtKB:P02638 PMID:14661952; IPI with MOB1A PMID:15197186; IPI with ARRB2 PMID:17620599; IPI with ARRB1 PMID:17620599; 11 more
- PEAK3: enables, IPI with CRK PMID:31311869
- NHERF2: enables, IPI with TBC1D10A PMID:11285285; IPI with ATP2B2 PMID:11786550; IPI with CFTR PMID:12369822; IPI with SLC26A3 PMID:12369822; 144 more
- MOB1B: enables, IPI with LATS1 PMID:19739119; IPI with LATS2 PMID:19739119; IPI with STK4 PMID:22863277; IPI with LATS1 PMID:24255178; 13 more
- EIF2B3: enables, IPI with EIF2B5 PMID:15060152
- NOTO: enables, IPI with MEIS2 PMID:32296183; IPI with FOXD2 PMID:32296183; IPI with FOXH1 PMID:32296183; IPI with KRT34 PMID:32296183; 30 more
- SSX1: enables, IPI with MAGEC2 PMID:25416956; IPI with MTURN PMID:32296183; IPI with CDCA7L PMID:32296183
- MMS22L: enables, IPI with TONSL PMID:21055983; IPI with TONSL PMID:21055984; IPI with TONSL PMID:21055985; IPI with TONSL PMID:21113133; 2 more
- TNFRSF1A: enables, IPI with STAT1 PMID:10848577; IPI with TRADD PMID:11684708; IPI with TNF (occurs in membrane) PMID:12887920; IPI with TNF (occurs in membrane) PMID:14743216; 35 more
- MRGPRX2: enables, IPI with RAMP1 (occurs in plasma membrane) PMID:39083597; IPI with RAMP2 (occurs in plasma membrane) PMID:39083597; IPI with RAMP3 (occurs in plasma membrane) PMID:39083597
- TDP2: enables, IPI with UniProtKB:Q61271 PMID:18039968; IPI with UniProtKB:Q8BUN5 PMID:18039968; IPI with BLK PMID:32296183; IPI with DNM2 PMID:32814053; 1 more
- ITGB6: enables, IPI with FBN1 PMID:17158881; IPI with ITGAV PMID:21677751; IPI with ITGAV PMID:25383667; IPI with ITGAV PMID:28534487
- RARB: enables, IPI with RXRB PMID:25416956; IPI with RXRG PMID:25416956; IPI with MEOX2 PMID:25416956; IPI with RXRB PMID:26871637; 7 more
- BHLHE40: enables, IPI with UBE2I PMID:11278694; IPI with UniProtKB:Q9WTL8 PMID:12397359; IPI with TP53 PMID:17347673; IPI with RXRA PMID:19786558; 77 more
- HSD17B3: enables, IPI with NCS1 PMID:28514442; IPI with NCS1 PMID:33961781
- PHF7: enables, IPI with UBE2D4 PMID:25416956; IPI with UBE2D2 PMID:32296183; IPI with GRN PMID:32814053; IPI with SPRED1 PMID:32814053
- HNRNPA0: enables, IPI with HNRNPA2B1 (occurs in nucleus) PMID:30021884; IPI with HNRNPA2B1 (occurs in nucleus) PMID:35271311; IPI with TNPO1 PMID:35271311
- TRPT1 (tRNA phosphotransferase 1): enables, IPI with TRAF2 PMID:32296183; IPI with GORASP2 PMID:32296183
- CRYZL1: enables, IPI with PPP1R21 PMID:26496610; IPI with ITPK1 PMID:28514442; IPI with ITPK1 PMID:33961781; IPI with PLXNA4 PMID:33961781; 2 more
- BRI3: enables, IPI with BRI3BP PMID:11860200; IPI with MGAT1 PMID:30983867; IPI with IFITM3 PMID:30983867; IPI with BRI3BP PMID:30983867; 2 more
- NR2E1: enables, IPI with KDM1A (occurs in nucleus) PMID:28420882; IPI with KDM1A (occurs in nucleus) PMID:36321378
- BLTP3A: enables, IPI with UHRF1 PMID:15361834
- IL22RA1: enables, IPI with IL22 PMID:12513909; IPI with IL10RB PMID:15120653; IPI with IL22 PMID:15120653; IPI with IL22 PMID:18599299; 3 more
- MEPE: enables, IPI with PHEX PMID:15664000; IPI with NCK1 PMID:17474147; IPI with ZXDC PMID:32296183
- KLC3: enables, IPI with YWHAZ PMID:15161933; IPI with KRT13 PMID:25416956; IPI with BICDL2 PMID:25416956; IPI with NDC80 PMID:25416956; 55 more
- HEPACAM2: enables, IPI with TNKS PMID:22864114
- SIGLEC12: enables, IPI with CDIPT PMID:32296183; IPI with MGST1 PMID:32296183; IPI with ATP5PF PMID:32296183; IPI with IL33R PMID:32296183; 10 more
- FIGN: enables, IPI with HGS PMID:32296183; IPI with CHERP PMID:32296183
- FOXE1: enables, IPI with ELK1 PMID:27852061
- SYN3: enables, IPI with SYN2 PMID:33961781; IPI with SYN2 PMID:40205054
- TRAPPC8: enables, IPI with TRAPPC13 PMID:21453443; IPI with TRAPPC3 PMID:21453443; IPI with TRAPPC2L PMID:21453443; IPI with TRAPPC3, TRAPPC2, TRAPPC10, TRAPPC11 PMID:21525244; 3 more
- DHX30: enables, IPI with AGO2 PMID:17932509; IPI with AGO1 PMID:17932509; IPI with EIF2AK2 PMID:21903422; IPI with DHX58 PMID:21903422; 7 more
- C21orf91: enables, IPI with OIP5 PMID:32296183; IPI with NUP54 PMID:32296183; IPI with TCHP PMID:32296183; IPI with GORASP2 PMID:32296183; 3 more
- NFIA (nuclear factor I A): enables, IPI with UniProtKB:A0A0S2Z4H3 PMID:26871637; IPI with GABARAPL1 PMID:32296183; IPI with PLEKHF2 PMID:32296183
- ESPL1: enables, IPI with PTTG1 PMID:12194817; IPI with RAD21 PMID:12672959; IPI with RAD21 PMID:15737063; IPI with PTTG1 PMID:20360068; 5 more
- ENG (endoglin): enables, IPI with TGFBR1 PMID:15702480; IPI with ACVRL1 PMID:15702480; IPI with TGFBR2 PMID:15702480; IPI with TGFB1 PMID:20856203; 11 more
- EOLA1: enables, IPI with MT2A PMID:15541360
- AGPAT4: enables, IPI with REL PMID:25416956; IPI with AQP12B PMID:32296183; IPI with LEUTX PMID:32296183; IPI with MGST3 PMID:32296183; 23 more
- CLDN1: enables, IPI with CD81 PMID:20375010; IPI with OCLN PMID:20375010; IPI with CLDN5 (occurs in retinal pigment epithelial cell) PMID:25323998; IPI with CLDN2 (occurs in retinal blood vessel endothelial cell; occurs in retinal pigment epithelial cell) PMID:25323998; 31 more
- SCN4B: enables, IPI with YIF1A PMID:32296183; IPI with GRID2IP PMID:36115835; IPI with DLG4 PMID:36115835; IPI with TJP1 PMID:36115835; 16 more
- CASP3: enables, IPI with XIAP PMID:11257232; IPI with TXN PMID:15246877; IPI with AKAP8 PMID:16227597; IPI with WNK3 PMID:16501604; 30 more
- CREBL2: enables, IPI with DDIT3 PMID:32296183; IPI with UBE2I PMID:32296183; IPI with CREBRF PMID:32296183; IPI with PKNOX2 PMID:32296183; 1 more
- TIMM44 (translocase of inner mitochondrial membrane 44): enables, IPI with ARAF PMID:12620389; IPI with CMTM5 PMID:25416956; IPI with CMTM5 PMID:25910212; IPI with SFT2D2 PMID:32296183; 5 more
- RASAL2: enables, IPI with NFKBIB PMID:14743216; IPI with UniProtKB:Q9WMX2-PRO_0000037548 PMID:18985028; IPI with TRAF1 PMID:25416956; IPI with USHBP1 PMID:25416956; 4 more
- CDHR2: enables, IPI with MAST2 PMID:12117771; IPI with MAST2 (occurs in extrinsic component of membrane) PMID:12117771; IPI with MYO7B (occurs in microvillus) PMID:24725409; IPI with CDHR5 PMID:24725409; 1 more
- SIN3A (SIN3 transcription regulator family member A): enables, IPI with SKI PMID:10049357; IPI with HDAC1 (occurs in histone deacetylase complex) PMID:10220385; IPI with TP53 PMID:10823891; IPI with HTT PMID:10823891; 32 more
- CLDN17: enables, IPI with OCLN PMID:20375010
- SEC11C: enables, IPI with SPCS3 PMID:28514442; IPI with TSNARE1 PMID:32296183; IPI with SCD PMID:32296183; IPI with VAMP4 PMID:32296183; 24 more
- CYTH2: enables, IPI with ARF1 PMID:10198630; IPI with ARF1 PMID:14654833; IPI with ADORA2A PMID:16027149; IPI with CCDC120 PMID:16189514; 21 more
- GRB7: enables, IPI with KIT PMID:10377264; IPI with RND1 PMID:10664463; IPI with ERBB2 PMID:12061724; IPI with EPHB1 PMID:12223469; 29 more
- SNPH: enables, IPI with XPA PMID:32296183; IPI with RHBDD2 PMID:32296183; IPI with ATP6V1H PMID:32296183
- PDZRN4: enables, IPI with TARDBP PMID:32814053; IPI with GRID2IP PMID:36115835; IPI with SLC15A5 PMID:36115835; IPI with ABCC4 PMID:36115835; 47 more
- HSBP1L1 (heat shock factor binding protein 1 like 1): enables, IPI with SYNGR3 PMID:32296183; IPI with ALAS1 PMID:32296183; IPI with PLP2 PMID:32296183; IPI with MESD PMID:32296183; 6 more
- MSTO1: enables, IPI with HDDC3 PMID:32296183
- C1QTNF6 (C1q and TNF related 6): enables, IPI with SGTA PMID:25416956; IPI with UniProtKB:P02769 PMID:32041782; IPI with COLEC11 PMID:32041782; IPI with SGTA PMID:32296183; 3 more
- ATN1 (atrophin 1): enables, IPI with RUNX1T1 PMID:10973986; IPI with EFEMP2 PMID:16713569; IPI with PSME3 PMID:16713569; IPI with WDR5 PMID:16713569; 18 more
- ATL3: enables, IPI with ZFYVE27 PMID:23969831; IPI with REEP5 PMID:32075961
- SCFD1: enables, IPI with COG4 PMID:19536132; IPI with HTT PMID:32814053
- IPO9: enables, IPI with RPS7 PMID:11823430; IPI with HTATIP2 PMID:15282309; IPI with AKIRIN2 PMID:34711951
- TXN: enables, IPI with TXNIP PMID:10814541; IPI with APEX1 PMID:11118054; IPI with CASP3 PMID:15246877; IPI with MAP3K5 PMID:15246877; 49 more
- STUB1: enables, IPI with PSMA3 PMID:11146632; IPI with PSMD4 PMID:11146632; IPI with HSPA8 PMID:16207813; IPI with PSMA3 PMID:16207813; 117 more
- DPT: enables, IPI with LOX PMID:30082873
- CLTA: enables, IPI with CALY (occurs in dendrite; occurs in neuron spine; occurs in neuronal cell body) PMID:16595675; IPI with CLTC (occurs in nucleus) PMID:21297582; IPI with TACC3 PMID:21297582; IPI with CLTC (occurs in nucleus) PMID:30021884; 8 more
- DHX40: enables, IPI with PSTPIP1 PMID:32296183
- AHRR: enables, IPI with UniProtKB:Q9BE97 PMID:28904176
- MMACHC: enables, IPI with MMADHC PMID:23415655; IPI with MTR PMID:23825108; IPI with ABCD4 PMID:25535791; IPI with LMBRD1 PMID:25535791; 4 more
- CTSC (cathepsin C): enables, IPI with CST7 PMID:18256700; IPI with UniProtKB:G5E9A7 PMID:32814053; IPI with SPRED1 PMID:32814053
- AKAP19: enables, IPI with PRKAR1A PMID:16189514; IPI with ZMIZ2 PMID:25416956; IPI with UniProtKB:P00514 PMID:27028580; IPI with PRKAR1A PMID:27028580; 5 more
- DLX3: enables, IPI with BANP PMID:26871637; IPI with GCM1 PMID:28515447; IPI with POU4F2 PMID:32296183; IPI with PRPF40A PMID:32814053; 9 more
- CD33: enables, IPI with PTPN6 PMID:10206955; IPI with PTPN11 PMID:10206955; IPI with PTPN6 PMID:10556798; IPI with PTPN6 PMID:17947393; 27 more
- MMP7 (matrix metallopeptidase 7): enables, IPI with LGALS3 PMID:20812334
- DEMA1: enables, IPI with SMAGP PMID:32296183
- SNX7: enables, IPI with TEX11 PMID:16189514; IPI with SNX4 PMID:23085988; IPI with HGS PMID:25416956; IPI with TEX11 PMID:25416956; 7 more
- CGAS: enables, IPI with PQBP1 PMID:26046437; IPI with ZCCHC3 PMID:30135424; IPI with PARP1 PMID:30356214; IPI with H2AX PMID:30356214; 2 more
- ABCG1: enables, IPI with ABCG4 PMID:16870176; IPI with CAV1 PMID:24576892; IPI with ABCG4 PMID:27228027; IPI with AQP6 PMID:32296183; 3 more
- STXBP4: enables, IPI with TP63 PMID:19451233
- CELF1: enables, IPI with HNRNPH1 PMID:16946708; IPI with TIA1 PMID:18164289; IPI with TARDBP PMID:32814053
- XPO4: enables, IPI with EIF5A PMID:10944119; IPI with HTATIP2 PMID:15282309
- FLCN (folliculin): enables, IPI with FNIP1 PMID:17028174; IPI with FNIP1 PMID:18403135; IPI with FNIP2 PMID:18403135; IPI with FNIP2 (occurs in cytoplasm) PMID:18403135; 17 more
- CRYGS (crystallin gamma S): enables, IPI with CRYAB PMID:24183572
- CYTH4: enables, IPI with CNKSR1 PMID:31515488; IPI with KRT34 PMID:32296183; IPI with KRT16 PMID:32296183; IPI with PSMB1 PMID:32296183; 18 more
- TSPYL4: enables, IPI with TRIM38 PMID:25416956; IPI with NAP1L3 PMID:25416956; IPI with PNMA1 PMID:25416956; IPI with CDK5RAP3 PMID:25416956; 13 more
- WFDC10B: enables, IPI with UBQLN2 PMID:32296183
- WDR35: enables, IPI with IFT43 PMID:27932497; IPI with IFT43, IFT122 PMID:29220510; IPI with IFT43 PMID:33961781; IPI with IFT43 PMID:40205054
- CIB3: enables, IPI with ITGA2B PMID:22779914; IPI with MEOX1 PMID:25416956; IPI with MEOX2 PMID:25416956; IPI with SP4 PMID:25416956; 57 more
- FARS2: enables, IPI with KRT13 PMID:25416956; IPI with TADA2A PMID:25416956; IPI with STX11 PMID:25416956; IPI with RCBTB2 PMID:25416956; 77 more
- HHIPL1: enables, IPI with EFEMP2 PMID:32296183; IPI with NRF1 PMID:32296183; IPI with KRTAP1-3 PMID:32296183; IPI with BANP PMID:32296183
- COX7A2: enables, IPI with UniProtKB:Q6FHY5 PMID:32296183
- PCNX4: enables, IPI with UniProtKB:P0C045 PMID:16237761
- TAOK2: enables, IPI with UniProtKB:Q3LI67 PMID:32296183; IPI with CIDEB PMID:32296183; IPI with MAPRE3 PMID:32296183
- STXBP3: enables, IPI with SNAP23 PMID:12773094
- DCSTAMP: enables, IPI with CREB3 PMID:20546900; IPI with OS9 PMID:20546900
- GJC3: enables, IPI with STX7 PMID:32296183; IPI with MS4A13 PMID:32296183
- TIPE1: enables, IPI with DVL3 PMID:16189514; IPI with PSME3 PMID:25416956; IPI with EVI5 PMID:32296183; IPI with SNRPA PMID:32296183; 10 more
- CTCFL: enables, IPI with SETD1A PMID:18765639; IPI with BAG6 PMID:18765639
- SIX3: enables, IPI with NR4A3 PMID:12543801
- SYNGR3: enables, IPI with GLP1R PMID:23864651; IPI with HSBP1L1 PMID:32296183; IPI with PLIN3 PMID:32296183; IPI with TTPA PMID:32296183; 16 more
- PER1: enables, IPI with UniProtKB:Q9R194 PMID:23503662; IPI with CRY1 PMID:28514442; IPI with HNF4A PMID:30530698; IPI with KLF11 PMID:32814053; 31 more
- KIR2DS4: enables, IPI with HLA-B PMID:19858347; IPI with HLA-C PMID:19858347; IPI with HLA-F PMID:24018270; IPI with HLA-F PMID:27649529
- SDC2: enables, IPI with NF1 PMID:11356864; IPI with SDC3 PMID:18093920; IPI with SDC1 PMID:18093920; IPI with SDC4 PMID:18093920; 40 more
- H3-4: enables, IPI with KDM1A PMID:17537733; IPI with KDM4A PMID:17567753; IPI with SFMBT1 PMID:17599839; IPI with H2AX (occurs in nucleus) PMID:20224553; 11 more
- ADCY6: enables, IPI with AKAP5 PMID:17081159; IPI with AKAP12 PMID:17081159
- RNF146: enables, IPI with AXIN1 PMID:21478859; IPI with CASC3 PMID:21478859; IPI with BLZF1 PMID:21478859; IPI with AXIN2 PMID:21478859; 40 more
- UBE2K: enables, IPI with HTT PMID:17500595; IPI with SIAH1 PMID:19549727; IPI with RNF138 PMID:19549727; IPI with CCNB1 PMID:20965177; 92 more
- RAPGEF4: enables, IPI with RIMS1 PMID:11438518; IPI with BMERB1 PMID:24722188; IPI with SWAP70 PMID:24722188; IPI with BMERB1 PMID:25416956; 6 more
- UBE2R2: enables, IPI with MEOX1 PMID:25416956; IPI with APPBP2 PMID:25416956; IPI with SDCBP PMID:32296183; IPI with GSC2 PMID:32296183; 1 more
- DHRS11: enables, IPI with DLG3 PMID:32296183
- ACADL: enables, IPI with SYT2 PMID:28514442; IPI with TGM1 PMID:32296183; IPI with SYT2 PMID:33961781
- GRB2: enables, IPI with EGFR PMID:10026169; IPI with DNM1 PMID:10206341; IPI with EGFR PMID:10229072; IPI with UniProtKB:P26662-PRO_0000037647 PMID:10318918; 564 more
- ARHGAP30: enables, IPI with RHOU PMID:21565175; IPI with RHOU (occurs in cytoplasmic vesicle) PMID:21565175
- GPM6A: enables, IPI with HTT PMID:17500595; IPI with ZDHHC17 (occurs in Golgi apparatus) PMID:24705354; IPI with WLS PMID:31286866; IPI with KLF11 PMID:32814053; 3 more
- ATOSA: enables, IPI with TRIM27 PMID:25416956; IPI with MAGEA6 PMID:25416956; IPI with GOLGA2 PMID:25416956; IPI with KRT40 PMID:25416956; 2 more
- KRT36: enables, IPI with UniProtKB:A2BDD9 PMID:32296183; IPI with ZNF785 PMID:32296183; IPI with HGS PMID:32296183; IPI with KRT86 PMID:32296183; 45 more
- NOTCH4: enables, IPI with MAML1 PMID:11101851; IPI with APP PMID:32814053; IPI with DTX1 PMID:7671825
- ETS1: enables, IPI with DAXX PMID:10698492; IPI with DAXX (occurs in nucleus) PMID:10698492; IPI with SP100 PMID:15247905; IPI with UniProtKB:P70338 PMID:17213822; 13 more
- SERPINC1 (serpin family C member 1): enables, IPI with KLK6 PMID:12878203; IPI with F2 PMID:2013320; IPI with FAM20C PMID:22582013; IPI with F2 PMID:28743742
- FAM81B: enables, IPI with RINT1 PMID:25416956; IPI with RINT1 PMID:31515488; IPI with RNPS1 PMID:32296183; IPI with IFT20 PMID:32296183; 2 more
- ZSCAN4: enables, IPI with HAT1 PMID:32296183; IPI with HCK PMID:32296183; IPI with CTBP2 PMID:32296183; IPI with TRAF3 PMID:32296183; 7 more
- RHCG: enables, IPI with SCARB2 PMID:28514442; IPI with UniProtKB:A5PKU2 PMID:32296183; IPI with GPR25 PMID:32296183; IPI with LEPROT PMID:32296183; 14 more
- MRPL1: enables, IPI with GOPC PMID:25416956; IPI with SPAG16 PMID:32296183; IPI with VPS52 PMID:32296183
- AARD: enables, IPI with VPS37C PMID:32296183; IPI with MAGEB4 PMID:32296183; IPI with STX2 PMID:32296183; IPI with LMO4 PMID:32296183; 11 more
- FAM20C: enables, IPI with APOL1 PMID:22582013; IPI with SERPINC1 PMID:22582013; IPI with UniProtKB:P02666 PMID:22582013; IPI with FGA PMID:22582013; 14 more
- INSIG1: enables, IPI with UniProtKB:P97260 PMID:12202038; IPI with UniProtKB:P97260 (occurs in SREBP-SCAP-Insig complex) PMID:15899885; IPI with AMFR PMID:16168377; IPI with UniProtKB:P00180 PMID:21081644; 5 more
- SYNE4: enables, IPI with CLEC7A PMID:21516116; IPI with ADIPOQ PMID:25416956; IPI with SLN PMID:25416956; IPI with ENTPD3 PMID:25416956; 63 more
- ABCB11: enables, IPI with AP2A2, AP2A1 PMID:22262466; IPI with DDIT4L PMID:32296183
- USH1G: enables, IPI with PDZD7 PMID:19028668; IPI with USH1C PMID:20142502; IPI with UniProtKB:Q9WVQ1 PMID:24608321; IPI with USH1C PMID:25502805; 34 more
- CAPN3: enables, IPI with TTN PMID:20860623; IPI with UTP25 PMID:23357851; IPI with TTN PMID:23414517; IPI with SIMC1 PMID:23707407; 25 more
- OBSL1: enables, IPI with TTN PMID:20133654; IPI with TTN PMID:20489725; IPI with CUL7 PMID:21572988; IPI with FBXW8 PMID:21572988
- FHL2: enables, IPI with BRCA1 PMID:14550570; IPI with FOXO1 (occurs in nucleus) PMID:15692560; IPI with SIRT1 PMID:15692560; IPI with SP1 PMID:16624878; 169 more
- FPR1: enables, IPI with MAPK13 PMID:22447027; IPI with GRK2 PMID:22447027
- CHURC1: enables, IPI with ZNF581 PMID:32296183
- SHQ1: enables, IPI with DKC1 PMID:19383767; IPI with GMCL2 PMID:25416956; IPI with DKC1 PMID:28514442; IPI with DKC1 PMID:29178645; 2 more
- SYTL1: enables, IPI with RAB27A PMID:18266782; IPI with RAB27A PMID:32296183; IPI with RAB27A PMID:33961781; IPI with RAB27A PMID:40205054
- CTNNBIP1: enables, IPI with CTNNB1 PMID:12408824; IPI with UniProtKB:Q02248 PMID:12408825; IPI with JUP PMID:16189514; IPI with UniProtKB:Q02248 PMID:16293619; 20 more
- FCGR2C: enables, IPI with NCK1 PMID:17474147; IPI with CRP PMID:17785206
- TPPP: enables, IPI with SNCA PMID:15590652; IPI with SNCA (occurs in cytoplasmic microtubule) PMID:17027006; IPI with LIMK1 PMID:18028908; IPI with HDAC6 PMID:20308065; 8 more
- SLC39A13: enables, IPI with TCF4 PMID:25416956; IPI with REL PMID:25416956; IPI with PGRMC2 PMID:32296183; IPI with CD40 PMID:32296183
- RNASEH2C: enables, IPI with VAC14 PMID:32296183; IPI with KIF1B PMID:32814053; IPI with HSPB1 PMID:32814053
- EZH2: enables, IPI with PHF1 PMID:11571280; IPI with PRAME PMID:16179254; IPI with DNMT1 (occurs in nucleus) PMID:16357870; IPI with DNMT3B (occurs in nucleus) PMID:16357870; 65 more
- SPINK7: enables, IPI with MRPS12 PMID:12646258; IPI with MT2A PMID:12646258; IPI with MT1G PMID:12646258; IPI with EPB42 PMID:12646258; 10 more
- PCBD2: enables, IPI with DYRK1B PMID:11980910; IPI with PCBD1 PMID:20211142; IPI with MAGEA11 PMID:25416956; IPI with BCAS2 PMID:32296183; 9 more
- SLC5A1: enables, IPI with EGFR PMID:18455122
- CACNG4: enables, IPI with GRID2IP PMID:36115835; IPI with MPDZ PMID:36115835; IPI with DLG4 PMID:36115835; IPI with TJP1 PMID:36115835; 15 more
- FES: enables, IPI with EZR PMID:18046454; IPI with TERF1 PMID:21044950; IPI with AR PMID:24728074; IPI with KIT PMID:24728074; 3 more
- AMN: enables, IPI with CUBN PMID:30523278
- XRCC1: enables, IPI with APTX PMID:14755728; IPI with PARP1 PMID:15044383; IPI with APTX PMID:15044383; IPI with APTX (occurs in nucleolus; occurs in chromatin) PMID:15044383; 30 more
- MSI1: enables, IPI with MAPT PMID:30367664; IPI with HNRNPF PMID:32296183; IPI with HNRNPH2 PMID:32296183
- EMP1: enables, IPI with P2RX7 PMID:12107182; IPI with SYNE4 PMID:25416956; IPI with CEP70 PMID:25416956; IPI with SMIM3 PMID:25416956; 58 more
- PRLR: enables, IPI with YWHAZ PMID:12819209; IPI with PRL PMID:22325776; IPI with PRL PMID:23048206; IPI with PLPP6 PMID:32296183; 1 more
- WASF3: enables, IPI with EGFR PMID:24658140; IPI with EGFR PMID:31980649; IPI with CKS1B PMID:32296183; IPI with BYSL PMID:32296183; 6 more
- ETV3L: enables, IPI with NOTO PMID:32296183
- SP7: enables, IPI with DRC4 PMID:32296183; IPI with QARS1 PMID:32296183; IPI with TRIM62 PMID:32296183; IPI with FAM124B PMID:32296183
- TRIM42: enables, IPI with KRT13 PMID:25416956; IPI with PSMD9 PMID:25416956; IPI with PLSCR1 PMID:25416956; IPI with STK16 PMID:25416956; 143 more
- ACTA2: enables, IPI with SCGB1A1 PMID:28514442; IPI with GM2A PMID:28514442; IPI with TCP11L2 PMID:28514442; IPI with YIPF2 PMID:28514442; 6 more
- SMC4: enables, IPI with SMC2 (occurs in nucleus; occurs in cohesin complex) PMID:17113138; IPI with SMC2 (occurs in nucleus; occurs in cohesin complex) PMID:17268547; IPI with NCAPH PMID:17268547; IPI with NCAPH2 PMID:17268547; 5 more
- ENTPD8: enables, IPI with CLEC2D PMID:32296183
- CD24: enables, IPI with SELP PMID:15633604; IPI with LYN PMID:22731636; IPI with FGFR1 PMID:8753773; IPI with SELP PMID:9129046
- LBX1: enables, IPI with FAM221B PMID:32296183; IPI with PHF1 PMID:32296183; IPI with EFEMP2 PMID:32296183; IPI with UBTFL1 PMID:32296183; 21 more
- MCRIP1: enables, IPI with CTBP2 PMID:25728771; IPI with CTBP1 PMID:25728771; IPI with DDX6 PMID:26184334; IPI with MCRIP2 PMID:26184334
- LYNX1: enables, IPI with GSN PMID:32814053; IPI with LAMP2 PMID:32814053; IPI with FGFR3 PMID:32814053; IPI with CASP6 PMID:32814053; 1 more
- S100Z: enables, IPI with S100P PMID:11747429; IPI with OIP5 PMID:32296183; IPI with SNAPC5 PMID:32296183; IPI with S100B PMID:32296183; 7 more
- PEAK1: enables, IPI with CRK PMID:20534451; IPI with BCAR1 PMID:20534451; IPI with SHC1 PMID:23846654; IPI with PRAG1 PMID:29079850
- ZNF669: enables, IPI with GOLGA6L9 PMID:32296183; IPI with CYSRT1 PMID:32296183; IPI with KRTAP10-6 PMID:32296183; IPI with KRTAP10-8 PMID:32296183; 14 more
- S100A12: enables, IPI with AGER PMID:19386136; IPI with TNF PMID:36555597
- POLG2: enables, IPI with POLG (occurs in gamma DNA polymerase complex) PMID:16263719; IPI with POLG (occurs in gamma DNA polymerase complex) PMID:17762861; IPI with POLG (occurs in gamma DNA polymerase complex) PMID:19837034; IPI with POLG (occurs in gamma DNA polymerase complex) PMID:26496610; 3 more
- USP13: enables, IPI with MITF PMID:21811243; IPI with BECN1 PMID:21962518; IPI with TRIM63 PMID:31391242; IPI with TRIM55 PMID:31391242; 6 more
- SPICE1: enables, IPI with KDM1A PMID:23455924; IPI with CEP135 PMID:26638075; IPI with KDM1A PMID:32296183; IPI with STXBP1 PMID:32296183
- CCDC74B: enables, IPI with MLH1 PMID:32296183; IPI with HENMT1 PMID:32296183; IPI with BANP PMID:32296183; IPI with UBASH3B PMID:32296183; 6 more
